# Nef mediated downregulation of MHC class I complex cell surface expression

Organism: Homo sapiens
Source: Harmonizome dataset Reactome Pathways
Set type: pathway
Association: protein-pathway associations from curated pathways
Measurement: association by literature curation

Genes (10):
- AP1B1 (adaptor related protein complex 1 subunit beta 1)
- AP1G1 (adaptor related protein complex 1 subunit gamma 1)
- AP1M1 (adaptor related protein complex 1 subunit mu 1)
- AP1M2 (adaptor related protein complex 1 subunit mu 2)
- AP1S1 (adaptor related protein complex 1 subunit sigma 1)
- AP1S2 (adaptor related protein complex 1 subunit sigma 2)
- AP1S3 (adaptor related protein complex 1 subunit sigma 3)
- B2M (beta-2-microglobulin)
- HLA-A (major histocompatibility complex, class I, A)
- PACS1 (phosphofurin acidic cluster sorting protein 1)

Link: http://www.reactome.org/PathwayBrowser/#/R-HSA-164940
